# amoeboid sperm motility

Organism: Caenorhabditis elegans
Source: Gene Ontology annotations
Aspect: biological process
Evidence codes: IEA electronic annotation; IGI genetic interaction; IMP mutant phenotype

Any process involved in the controlled movement of an amoeboid sperm cell.

Genes annotated directly (4):
- gsp-3 (Serine/threonine-protein phosphatase PP1-gamma): involved in, IGI with gsp-4 PMID:22042574; IEA
- gsp-4 (Serine/threonine-protein phosphatase PP1-delta): involved in, IGI with gsp-3 PMID:22042574; IEA
- spe-10 (Palmitoyltransferase spe-10): involved in, IMP PMID:2744235
- fer-1 (C2 domain-containing protein;Sperm vesicle fusion protein fer-1): involved in, IMP PMID:7298721

Genes annotated directly: involved in, IEA (6):
- C09H5.7 (Serine/threonine-protein phosphatase)
- ZK354.9 (Serine/threonine-protein phosphatase)
- T16G12.7 (Serine/threonine-protein phosphatase)
- F25B3.4 (Serine/threonine-protein phosphatase)
- F52H3.6 (Serine/threonine-protein phosphatase)
- pph-1 (Serine/threonine-protein phosphatase)

Identifier: GO:0097723
Synonyms: ameboid sperm motility; ameboid sperm movement; amoeboid sperm movement
Parent terms: is a sperm motility
